zygotic specification of dorsal/ventral axis
Macaca mulatta, Gene Ontology annotations

The specification of the dorsal/ventral axis of the embryo, through the products of genes expressed in the zygote.

Identifier: GO:0007352
Parent terms: is a embryonic axis specification; is a dorsal/ventral axis specification
Aspect: biological process
Evidence codes: IEA electronic annotation

Genes annotated directly (2):
- SMAD2 (SMAD family member 2): involved in, IEA
- SMAD6 (SMAD family member 6): involved in, IEA
